positive regulation of apoptotic process involved in development (GO:1904747)
Caenorhabditis elegans, WormEnrichr library Coexpression Predicted GO Biological Process 2018

Set type: genes predicted for the term from their co-expression with genes already linked to it

Genes (171):
rec-8, coh-4, pgap-1, ego-1, taf-6.2, rtel-1, psme-4, met-2, dna-2, cyk-4, rme-2, rpn-2, polq-1, rsa-2, let-99, gld-4, glo-2, mel-28, ubr-1, snf-6, mre-11, ubr-5, wrn-1, npp-9, cin-4,
tbck-1, cye-1, ama-1, thoc-2, ntl-2.2, cpg-1, klp-19, cdk-2, lex-1, npp-6, prp-8, sel-5, mrp-7, klp-18, hecd-1, sin-3, tim-1, smc-4, parg-1, npp-8, npp-3, rrf-3, wnk-1, sqv-5, zwl-1,
rcor-1, ints-2, parn-1, prg-1, depd-5, glp-1, trr-1, scc-2, hcp-4, arid-1, uba-2, lig-1, lin-36, top-2, vps-18, nos-1, xpc-1, cdt-2, ints-1, rga-4, isw-1, gcn-2, nmy-2, tbc-2, efa-6,
dog-1, phf-10, Y57A10A.31, mrp-4, ssl-1, wee-1.3, tbcd-1, spd-1, Y54E10A.11, fcd-2, msh-5, npp-21, icp-1, lem-4, par-4, let-711, lpd-3, tat-3, npp-15, pup-2, rga-3, hcp-1, htp-3, spr-5, lat-1,
eel-1, him-1, let-363, gex-3, xpf-1, gla-3, hrde-1, K12D12.5, smgl-2, atl-1, aka-1, znfx-1, unc-40, lin-13, clk-2, srgp-1, ced-5, unc-71, gap-3, athp-2, mlst-8, sep-1, apc-17, M04F3.5, snrp-200,
M01F1.9, xpd-1, npp-7, atm-1, apc-1, msh-6, spd-5, cyh-1, hcp-2, nos-3, apr-1, mes-3, kin-4, pole-1, par-3, rad-50, let-765, mut-7, zyg-9, sinh-1, mes-4, ect-2, F26F2.7, bmk-1, ani-1,
dcr-1, pold-1, scc-1, cmtr-1, aspm-1, rnp-8, dhc-1, rict-1, npp-10, gly-14, ztf-8, smgl-1, rin-1, nfi-1, taf-2, scc-3, fcho-1, rod-1, F52C6.3, set-9, npp-14
